Organism: Xenopus tropicalis
Source: Gene Ontology annotations
Aspect: biological process
Evidence codes: IEA electronic annotation; ISS sequence or structural similarity

Genes annotated directly (2):
- mapre1 (microtubule associated protein RP/EB family member 1): acts upstream of or within, ISS
- vps35 (VPS35 retromer complex component): acts upstream of or within, IEA

Further genes annotated to more specific terms (33):
- pofut3 (protein O-fucosyltransferase 3)
- abhd17b (abhydrolase domain containing 17B)
- tmem35a (transmembrane protein 35A)
- gcg (glucagon)
- golph3l (golgi phosphoprotein 3-like)
- stac3 (SH3 and cysteine rich domain 3)
- nf2 (NF2, moesin-ezrin-radixin like (MERLIN) tumor suppressor)
- pofut4 (protein O-fucosyltransferase 4)
- cdk9 (cyclin-dependent kinase 9)
- abhd17c (abhydrolase domain containing 17C)
- pgm1 (phosphoglucomutase 1)
- cnst (consortin, connexin sorting protein)
- stac (SH3 and cysteine rich domain)
- stac2 (SH3 and cysteine rich domain 2)
- abhd17a (abhydrolase domain containing 17A)
- c2cd2l (C2CD2-like)
- ric3 (RIC3 acetylcholine receptor chaperone)
- numa1 (nuclear mitotic apparatus protein 1)
- msn (moesin)
- edem1 (ER degradation enhancing alpha-mannosidase like protein 1)
- larp7 (La ribonucleoprotein domain family member 7)
- entr1 (endosome associated trafficking regulator 1)
- ezr (ezrin)
- tmem97 (transmembrane protein 97)
- edem2 (ER degradation enhancer, mannosidase alpha-like 2)
- gck (glucokinase (hexokinase 4))
- rdx (radixin)
- LOC100485014 (merlin)
- pkp1 (plakophilin 1)
- LOC101733670
- tomm7 (translocase of outer mitochondrial membrane 7 homolog)
- adcy8 (adenylate cyclase 8 (brain))
- zpr1 (ZPR1 zinc finger)

GO term: positive regulation of protein localization
Any process that activates or increases the frequency, rate or extent of a protein localization.
Identifier: GO:1903829
Synonyms: positive regulation of cellular protein localisation; positive regulation of cellular protein localization; up regulation of cellular protein localisation; up regulation of cellular protein localization; up-regulation of cellular protein localisation; up-regulation of cellular protein localization
Parent terms: is a regulation of protein localization; is a positive regulation of biological process
Regulates: positively regulates intracellular protein localization
Child terms with annotated genes: positive regulation of protein transport (13); positive regulation of protein localization to chromatin (1); positive regulation of protein localization to nucleus (2); positive regulation of protein localization to spindle pole body (1); positive regulation of protein localization to cilium (2); positive regulation of protein localization to mitochondrion (1); positive regulation of protein localization to cell periphery (5); positive regulation of protein localization to membrane (6); positive regulation of protein localization to endosome (8); positive regulation of protein localization to cell surface (2)
